Organism: Danio rerio
Source: FishEnrichr library Phenotype GeneRIF Predicted zscore
Set type: genes predicted for the term from their co-expression with genes already linked to it

Genes (96):
- ahi1 (Abelson helper integration site 1)
- akap12b (A-kinase anchoring protein 12b)
- apela (apelin receptor early endogenous ligand)
- asb11 (ankyrin repeat and SOCS box containing 11)
- aspm (assembly factor for spindle microtubules)
- atp2b1a (ATPase plasma membrane Ca2+ transporting 1a)
- bmp2b (bone morphogenetic protein 2b)
- bmp4 (bone morphogenetic protein 4)
- bmp7a (bone morphogenetic protein 7a)
- bms1 (BMS1 ribosome biogenesis factor)
- brd2a (bromodomain containing 2a)
- cart4 (cocaine- and amphetamine-regulated transcript 4)
- ccnd1 (cyclin D1)
- cdc25b (cell division cycle 25B)
- cdkl1 (cyclin dependent kinase like 1 (CDC2 related kinase))
- cdt1 (chromatin licensing and DNA replication factor 1)
- cdx4 (caudal type homeobox 4)
- cep72 (centrosomal protein 72)
- cetn4 (centrin 4)
- cfap53 (cilia and flagella associated protein 53)
- chd7 (chromodomain helicase DNA binding protein 7)
- chrd (chordin)
- ctcf (CCCTC-binding factor (zinc finger protein))
- cxcr4a (C-X-C motif chemokine receptor 4a)
- daw1 (dynein assembly factor with WD repeats 1)
- ddx27 (DEAD-box helicase 27)
- ddx39ab (DExD-box helicase 39Ab)
- dkc1 (dyskerin pseudouridine synthase 1)
- dld (deltaD)
- dmrt1 (doublesex and mab-3 related transcription factor 1)
- dnaaf4 (dynein axonemal assembly factor 4)
- drc4 (dynein regulatory complex subunit 4)
- dvl2 (dishevelled segment polarity protein 2)
- dzip1 (DAZ interacting zinc finger protein 1)
- dzip1l (DAZ interacting zinc finger protein 1 like)
- elavl1a (ELAV like RNA binding protein 1a)
- elavl2 (ELAV like RNA binding protein 2)
- esco2 (establishment of sister chromatid cohesion N-acetyltransferase 2)
- etv4 (ETS variant transcription factor 4)
- etv5b (ETS variant transcription factor 5b)
- eve1 (even-skipped-like1)
- ezh2 (enhancer of zeste 2 polycomb repressive complex 2 subunit)
- fbl (fibrillarin rRNA 2'-O-methyltransferase)
- foxa3 (forkhead box A3)
- foxi1 (forkhead box i1)
- fzd7b (frizzled class receptor 7b)
- gbx1 (gastrulation brain homeobox 1)
- gsc (goosecoid)
- gsdf (gonadal somatic cell derived factor)
- has2 (hyaluronan synthase 2)
- hdac1 (histone deacetylase 1)
- her1 (hairy-related 1)
- her7 (hairy and enhancer of split related-7)
- hes6 (hes family bHLH transcription factor 6)
- id1 (inhibitor of DNA binding 1, HLH protein)
- ift56 (intraflagellar transport 56)
- kif17 (kinesin family member 17)
- lft1 (lefty1)
- mych (myelocytomatosis oncogene homolog)
- ncln (nicalin)
- nipblb (NIPBL cohesin loading factor b)
- noto (notochord homeobox)
- nusap1 (nucleolar and spindle associated protein 1)
- oc90 (otoconin 90)
- odad3 (outer dynein arm docking complex subunit 3)
- piwil1 (piwi-like RNA-mediated gene silencing 1)
- pnn (pinin, desmosome associated protein)
- pnrc2 (proline-rich nuclear receptor coactivator 2)
- pou5f3 (POU domain, class 5, transcription factor 3)
- rac1a (Rac family small GTPase 1a)
- rasl11b (RAS-like, family 11, member B)
- rbmx (RNA binding motif protein X-linked)
- ruvbl2 (RuvB-like AAA ATPase 2)
- sae1 (SUMO1 activating enzyme subunit 1)
- sall4 (spalt-like transcription factor 4)
- slc2a10 (solute carrier family 2 member 10)
- slc43a1a (solute carrier family 43 member 1a)
- smarca4a (SWI/SNF related BAF chromatin remodeling complex subunit ATPase 4a)
- smo (smoothened, frizzled class receptor)
- snai1a (snail family zinc finger 1a)
- snu13b (SNU13 homolog, small nuclear ribonucleoprotein b (U4/U6.U5))
- snw1 (SNW domain containing 1)
- sox11b (SRY-box transcription factor 11b)
- sox3 (SRY-box transcription factor 3)
- ssrp1a (structure specific recognition protein 1a)
- stm (starmaker)
- sycp1 (synaptonemal complex protein 1)
- tdgf1 (teratocarcinoma-derived growth factor 1)
- tmem67 (transmembrane protein 67)
- ttk (ttk protein kinase)
- ttll3 (tubulin tyrosine ligase-like family, member 3)
- vox (ventral homeobox)
- vrtn (vertebrae development associated)
- wnt11 (wingless-type MMTV integration site family, member 11)
- zic1 (zic family member 1 (odd-paired homolog, Drosophila))
- zic2b (zic family member 2 (odd-paired homolog, Drosophila) b)

Gene list: roof plate formation
